Gene set: 15300801-Table1
Species: Homo sapiens
Database: Harmonizome dataset GeneSigDB Published Gene Signatures
Study: PMID:15300801
Link: http://genesigdb.org/genesigdb/signaturedetail.jsp?signatureId=15300801-Table1
Set type: PubMedID
Association: gene-PubMedID associations by PubMedID of publication reporting gene signature
Measurement: association by data aggregation

Genes (40):
- ABLIM1 (actin binding LIM protein 1)
- AKAP1 (A-kinase anchoring protein 1)
- ARHGEF12 (Rho guanine nucleotide exchange factor 12)
- BPIFB1 (BPI fold containing family B member 1)
- CATSPER2 (cation channel sperm associated 2)
- CHPT1 (choline phosphotransferase 1)
- CTIF (cap binding complex dependent translation initiation factor)
- CTTN (cortactin)
- DDX50 (DExD-box helicase 50)
- DIDO1 (death inducer-obliterator 1)
- DNAJC12 (DnaJ heat shock protein family (Hsp40) member C12)
- EXOC7 (exocyst complex component 7)
- FMNL2 (formin like 2)
- GSDMB (gasdermin B)
- GTPBP2 (GTP binding protein 2)
- HDAC1 (histone deacetylase 1)
- HNRNPK (heterogeneous nuclear ribonucleoprotein K)
- LRRC49 (leucine rich repeat containing 49)
- MAPKAPK2 (MAPK activated protein kinase 2)
- MRPL38 (mitochondrial ribosomal protein L38)
- MUC3A (mucin 3A, cell surface associated)
- MYOF (myoferlin)
- N4BP1 (NEDD4 binding protein 1)
- NFX1 (nuclear transcription factor, X-box binding 1)
- PANK3 (pantothenate kinase 3)
- PARP14 (poly(ADP-ribose) polymerase family member 14)
- RANGAP1 (Ran GTPase activating protein 1)
- RGL2 (ral guanine nucleotide dissociation stimulator like 2)
- ROBO2 (roundabout guidance receptor 2)
- RPL10 (ribosomal protein L10)
- RSL24D1 (ribosomal L24 domain containing 1)
- SERINC1 (serine incorporator 1)
- SLC25A16 (solute carrier family 25 member 16)
- SLC5A6 (solute carrier family 5 member 6)
- SPG7 (SPG7 matrix AAA peptidase subunit, paraplegin)
- TCF19 (transcription factor 19)
- TTN (titin)
- UFSP2 (UFM1 specific peptidase 2)
- VPS13C (vacuolar protein sorting 13 homolog C)
- WDR82 (WD repeat domain 82)
